Organism: Homo sapiens
Source: miEAA, NPInter mature

microRNAs (1):
hsa-miR-106a-3p

microRNA set: AC093611.1
